Organism: Candida albicans SC5314
Source: Gene Ontology annotations
Aspect: molecular function
Evidence codes: IEA electronic annotation

Genes annotated directly (1):
- ESA1: enables, IEA

GO term: histone H3K4 acetyltransferase activity
Catalysis of the reaction: acetyl-CoA + histone H3 L-lysine (position 4) = CoA + histone H3 N6-acetyl-L-lysine (position 4).
Identifier: GO:0044016
Synonyms: histone acetylase activity (H3-K4 specific); histone acetyltransferase activity (H3-K4 specific); histone H3-K4 acetyltransferase activity; histone lysine N-acetyltransferase activity (H3-K4 specific)
Parent terms: is a histone H3 acetyltransferase activity
